# CARD Domain Binding (GO:0050700)

Organism: Homo sapiens
Source: Enrichr library GO Molecular Function 2026
Set type: genes annotated to a Gene Ontology molecular function
Resource: http://www.geneontology.org/

Genes (14):
CARD11, CARD14, CARD16, CARD18, CARD19, CARD8, CARD9, CASP1, CASP4, IRGM, MAVS, NOD1, NOD2, RIPK2
